microRNA set: GO0004332 fructose bisphosphate aldolase activity
Species: Mus musculus
Database: miEAA, miRWalk GO mature

microRNAs (5):
- mmu-miR-122-5p
- mmu-miR-541-5p
- mmu-miR-149-5p
- mmu-miR-15a-5p
- mmu-miR-34b-5p
